Organism: Caenorhabditis elegans
Source: Alliance of Genome Resources disease annotations
Evidence codes: IEA electronic annotation

Associated genes (1):
- F46H5.4 (C2 DOCK-type domain-containing protein): implicated via orthology, IEA based on DOCK8 (Hsa)

Disease: immune dysregulation-polyendocrinopathy-enteropathy-X-linked syndrome
An autoimmune disease that is characterized by onset in infancy of refractory diarrhea, endocrinopathies, type 1 diabetes mellitus, and dermatitis that has material basis in X-linked recessive mutation in the forkhead box P3 (FOXP3) gene on chromosome Xp11.
Identifier: DOID:0090110
Synonyms: autoimmune enteropathy type 1; autoimmunity-immunodeficiency syndrome, X-linked; Diabetes Mellitus, Congenital Insulin-Dependent, with Fatal Secretory Diarrhea; Diarrhea, Polyendocrinopathy, Fatal Infection Syndrome, X-Linked; DMSD; Enteropathy, Autoimmune, with Hemolytic Anemia and Polyendocrinopathy
Parent terms: is a secretory diarrhea; is a X-linked recessive disease; is a syndrome; is a autoimmune disease; is a type 1 diabetes mellitus
